Panel: Rasopathy
Species: Homo sapiens
Database: PanelApp Australia gene panels (green: diagnostic grade; amber: borderline; red: low evidence)
Description: This panel was developed and is maintained by VCGS. This panel has been compared against the ClinGen Rasopathy Working Group gene-disease validity assessments (PMID: 30311384) and against the Genomics England PanelApp Rasopathies panel, with all discrepancies resolved and reciprocal feedback provided to Genomics England.
Parent terms: is a Dysmorphic and congenital abnormality syndromes

Genes on the panel (32):
- A2ML1 (alpha-2-macroglobulin like 1): red, (monoallelic; Noonan syndrome) PMID:24939586 PMID:25862627
- BRAF (B-Raf proto-oncogene, serine/threonine kinase): green, (monoallelic; Noonan syndrome 7, MIM# 613706; Cardiofaciocutaneous syndrome, MIM# 115150) PMID:19206169 PMID:18042262
- CBL (Cbl proto-oncogene): green, (monoallelic; Noonan syndrome-like disorder with or without juvenile myelomonocytic leukaemia, MIM# 613563) PMID:25358541 PMID:20619386
- ERF (ETS2 repressor factor): green, (monoallelic; Noonan syndrome-like, MONDO:0018997, with or without craniosynostosis, ERF-related)
- HRAS (HRas proto-oncogene, GTPase): green, (monoallelic; Costello syndrome, MIM# 218040) PMID:16329078 PMID:16372351
- KAT6B (lysine acetyltransferase 6B): red, (monoallelic; RASopathy, MONDO:0021060)
- KRAS (KRas proto-oncogene, GTPase): green, (monoallelic; Noonan syndrome 3, MIM# 609942; Cardiofaciocutaneous syndrome 2, MIM# 615278) PMID:16474404 PMID:16474405
- LZTR1 (leucine zipper like post translational regulator 1): green, (both monoallelic and biallelic; Noonan syndrome 10; Noonan syndrome 2) PMID:25795793 PMID:29469822
- MAP2K1 (mitogen-activated protein kinase kinase 1): green, (monoallelic; Cardiofaciocutaneous syndrome 3, MIM# 615279) PMID:16439621 PMID:17551924
- MAP2K2 (mitogen-activated protein kinase kinase 2): green, (monoallelic; Cardiofaciocutaneous syndrome 4, MIM# 615280) PMID:20358587 PMID:16439621
- MAP4K4 (mitogen-activated protein kinase kinase kinase kinase 4): green, (monoallelic; RASopathy, MONDO:0021060, MAP4K4-related) PMID:37126546
- MAPK1 (mitogen-activated protein kinase 1): green, (monoallelic; Noonan syndrome 13, MIM#619087; Global developmental delay) PMID:32721402
- MRAS (muscle RAS oncogene homolog): green, (monoallelic; Noonan syndrome 11, MIM#618499) PMID:28289718 PMID:1173466
- NF1 (neurofibromin 1): green, (monoallelic; Neurofibromatosis, type 1, MIM# 162200; Neurofibromatosis-Noonan syndrome, MIM# 601321)
- NRAS (NRAS proto-oncogene, GTPase): green, (monoallelic; Noonan syndrome 6, MIM# 613224) PMID:19966803 PMID:26467218
- NSUN2 (NOP2/Sun RNA methyltransferase 2): red, (biallelic; RASopathy, MONDO:0021060)
- PPP1CB (protein phosphatase 1 catalytic subunit beta): green, (monoallelic; Noonan syndrome-like disorder with loose anagen hair 2; OMIM # 617506) PMID:28211982
- PTPN11 (protein tyrosine phosphatase non-receptor type 11): green, (monoallelic; LEOPARD syndrome 1, 151100 AD (for reporting use Noonan syndrome with multiple lentigines); Noonan syndrome 1, 163950 AD) PMID:11992261 PMID:21533187
- RAF1 (Raf-1 proto-oncogene, serine/threonine kinase): green, (monoallelic; Noonan syndrome 5, MIM# 611553) PMID:17603483 PMID:17603482
- RASA1 (RAS p21 protein activator 1): red, (monoallelic; Noonan syndrome, MONDO:0018997)
- RASA2 (RAS p21 protein activator 2): amber, (monoallelic; Noonan syndrome MONDO:0018997, RASA2-related) PMID:25049390 PMID:30311384
- RIT1 (Ras like without CAAX 1): green, (monoallelic; Noonan syndrome 8, MIM# 615355) PMID:23791108 PMID:25124994
- RRAS (RAS related): amber, (monoallelic; Noonan syndrome) PMID:24705357
- RRAS2 (RAS related 2): green, (monoallelic; Noonan syndrome 12 OMIM #618624)
- RREB1 (ras responsive element binding protein 1): green, (monoallelic; Rasopathy, MONDO:0021060, RREB1-related) PMID:32938917 PMID:38332451
- SHOC2 (SHOC2 leucine rich repeat scaffold protein): green, (monoallelic; Noonan syndrome-like with loose anagen hair 1, MIM# 607721) PMID:19684605 PMID:23918763
- SOS1 (SOS Ras/Rac guanine nucleotide exchange factor 1): green, (monoallelic; Noonan syndrome 4, MIM# 610733) PMID:17143285 PMID:17143282
- SOS2 (SOS Ras/Rho guanine nucleotide exchange factor 2): green, (monoallelic; Noonan syndrome 9, MIM# 616559) PMID:25795793 PMID:32788663
- SPRED1 (sprouty related EVH1 domain containing 1): green, (monoallelic; Legius syndrome, MIM# 611431) PMID:17704776 PMID:19366998
- SPRED2 (sprouty related EVH1 domain containing 2): green, (biallelic; Noonan syndrome 14, MIM# 619745)
- TAB2 (TGF-beta activated kinase 1 (MAP3K7) binding protein 2): green, (monoallelic; Mitral valve disease, cardiomyopathy, short stature and hypermobility, Noonan syndrome-like; Congenital heart defects, nonsyndromic, 2 (MIM#614980))
- YWHAZ (tyrosine 3-monooxygenase/tryptophan 5-monooxygenase activation protein zeta): amber, (monoallelic; Neurodevelopmental disorder, MONDO:0700092, YWHAZ-related) PMID:36001342 PMID:31024343
